JUN (Jun proto-oncogene, AP-1 transcription factor subunit)
Homo sapiens, ChEA3, ARCHS4 co-expression library

Content: the 300 genes whose expression follows the factor's most closely across public RNA-seq samples

Co-expressed genes (300):
FOSB, JUND, RHOB, HSPA1A, HES1, HSPA1B, CSRNP1, FOS, PER1, JUNB, KLF6, ZFP36, ATF3, IER2, DNAJB1, KLF4, HSP90AA1, NR4A1, KLF2, ID4, IER5, PPP1R15A, TNFAIP3, DUSP1, CCN1,
SOX9, EGR1, SOCS3, MCL1, MYADM, GADD45B, ZFP36L1, PLXDC1, BAG3, FOSL2, H1-10, KCNJ8, MIDN, SLC25A25, NFKBIZ, BTG2, BHLHE40, LTBP4, HIGD1B, MYO15B, MEF2D, SOX2, NTN1, CCDC3, LENG8,
MT-ATP8, SRSF5, ADAMTS1, DNAJB4, SF1, SPON1, NFKBIA, FOXC1, TNRC18, IRS2, FABP7, HEXIM1, PKD1P1, PNRC1, BRD2, MLLT6, BTG1, TSC22D3, ZC3H12A, TMEM259, MAN2C1, CEBPD, CXCR4, TAMALIN, ZFAND2A,
FBRS, NR4A2, KLF9, PLPP3, CCT8, DUSP8, IGFBP7, XRCC5, ZNF503, PSMA5, SRF, SLC25A15P1, TOB2, CLASRP, TNS2, CIC, SKI, KDM2A, PHF1, PTCH1, SNRNP70, PRDX3, RAN, CBX4, PIM3,
TSPYL2, CCT5, OR10J7P, SMAD7, ZNF703, CSNK1E, CSE1L, NPAS3, C1QTNF5, ENGASE, CCT6A, GDI2, SRRM2, RALGDS, PAICS, NOP53, VPS37B, NOTCH3, HSPH1, NPM1, NR2F1, PSMA2, SIK1, PSMA3, PSMA4,
MLXIP, LTBP3, CCT3, CIRBP, H6PD, EPC1, TRIB1, MTCH2, CDC123, EN2, RGCC, PSMD14, MDH1, NR2F2, BRD1, TAF1C, FAM193B, PDGFRB, UBE2L3, TUBGCP6, ABRACL, DNAJA4, LDHB, LAMB2, REXO1,
FOXS1, EIF2S1, IRF2BP2, ZMIZ1, PSMB5, DLC1, KMT2B, APCDD1, CSPG5, RARS1, LDLR, IGHA2, PGAM1, IER5L, LYPLA1, MIB2, PPP1R15B, EXOSC3, ETS2, NME1, HEY1, PRDX1, G3BP1, DTX4, CRTC2,
EEF1E1, FBRSL1, QKI, MSH2, CHD3, MRPL15, IQCN, ATF6B, TRIM8, PIK3R1, EIF4E, MYLIP, MRPL3, ABCC9, PSMB3, PRDX6, SULF1, DCLK2, TOMM5, VDAC2, FGFBP3, CCT4, GLRX3, SNRNP40, SMTN,
AKAP17A, HIGD1A, SLC12A7, CCT7, ZSWIM8, MAPK8IP3, ARHGEF17, ATIC, ATP5F1B, EDNRA, PPP1R12C, ILF2, C2CD4B, ANAPC2, ARHGEF1, APOLD1, GTF3C6, NCOR2, GADD45A, ATN1, GGCT, SLC25A5, COX6A1, NKX6-1, CCT2,
SGSM2, ITGA1, PAK1IP1, OLA1, JMJD7-PLA2G4B, ZMIZ2, CPSF3, FOXF2, PCSK7, ERF, MTHFD2, ZFP36L2, PLK3, CEBPB, SRP9, MRPL47, EPRS1, EML3, MRPL51, DNM2, PHB1, D2HGDH, ITIH5, SET, NUTF2,
TIPARP, ASXL1, NTRK2, OSTC, TLE5, KMT2D, PARK7, SUMO1, RSL1D1, EBF4, NRBP2, NRARP, MINK1, UBC, ZDHHC8, ATP5PB, ITPRIP, TIMCC, HMMR, SSBP1, MYO9B, CDKN1B, CLK1, EPAS1, NOP10,
EIF3M, CSNK1D, IL18BP, PFKFB3, ZBTB10, FARSB, TPI1, MAFK, PLEKHG2, TOMM22, BCL3, ARC, KDM5C, MORF4L1, NUDT5, EGR3, KANK2, SMS, MCM3, PSMA6, VRK1, MAD2L1, SOX18, CREBBP, EMP1
